Organism: Xenopus tropicalis
Source: Alliance of Genome Resources disease annotations
Evidence codes: IEA electronic annotation

Associated genes (6):
- cftr (cystic fibrosis transmembrane conductance regulator): implicated via orthology, IEA based on CFTR (Hsa)
- cox4i2 (cytochrome c oxidase subunit 4I2): implicated via orthology, IEA based on COX4I2 (Hsa)
- si (sucrase-isomaltase): marker via orthology, IEA based on Si (Rno)
- slc6a14 (solute carrier family 6 member 14, gene 1): implicated via orthology, IEA based on SLC6A14 (Hsa)
- slc6a14.2 (solute carrier family 6 member 14, gene 2): implicated via orthology, IEA based on SLC6A14 (Hsa)
- slc9a3 (solute carrier family 9 member A3): implicated via orthology, IEA based on SLC9A3 (Hsa)

Further genes annotated to more specific terms (7):
- efl1 (elongation factor like GTPase 1)
- eif6 (eukaryotic translation initiation factor 6)
- pes1 (pescadillo ribosomal biogenesis factor 1)
- rpl3 (ribosomal protein L3)
- sbds (SBDS ribosome assembly guanine nucleotide exchange factor)
- srp54 (signal recognition particle 54kDa)
- ubr1 (ubiquitin protein ligase E3 component n-recognin 1)

Disease: exocrine pancreatic insufficiency
A pancreas disease that is characterized by the inability of the exocrine pancreas to produce and secrete an adequate amount of digestive enzymes into the small intestine.
Identifier: DOID:13316
Synonyms: EPI; exocrine pancreatic insufficiencies; pancreatic insufficiencies; pancreatic insufficiency
Parent terms: is a pancreas disease
Child terms with annotated genes: Shwachman-Diamond syndrome (6); Johanson-Blizzard syndrome (1)
